Organism: Saccharomyces cerevisiae S288C
Source: Saccharomyces Genome Database phenotype annotations

Genes whose perturbation gives this phenotype (4):
- LIP5 (lipoate synthase): null, classical genetics PMID:8349643
- AIM22 (putative lipoate--protein ligase): null, classical genetics, contains less than 10% of wild-type lipoate levels PMID:19570983
- ACP1 (acyl carrier protein): null, classical genetics, content of lipoic acid is about 10-20 fold lower than wt PMID:9187370
- ETR1 (enoyl-): null, classical genetics PMID:18552191

Phenotype: chemical compound accumulation: decreased (lipoic acid)
Parent terms: is a chemical compound accumulation: decreased
